Gene list: peptidoglycan catabolic process (GO:0009253)
Species: Drosophila melanogaster
Database: FlyEnrichr library GO Biological Process GeneRIF Predicted zscore
Set type: genes predicted for the term from their co-expression with genes already linked to it

Genes (108):
Adgf-A ALiX Atg2 Best1 betaTub97EF C1GalTA CDase cher CHMP2B cpa CrebB crq cv-2 dia Dif dl Dredd EndoGI Ets21C Exo84 Gadd45 Gale Galphaf gammaCOP GATAe
Gclc Gk1 GlcT Gpat4 Graf Gtpx Hnf4 Hr96 hry Idgf1 Idgf3 insc IP3K2 Irk1 Itgbn Jra kay kst l(2)gd1 LamC Lfg Lip4 LKRSDH loco MAPk-Ak2
Mctp mew Mfe2 Mlc-c Mmp1 MTF-1 Myd88 Myo31DF Myo61F mys Opa1 p38a p53 Pak Pak3 parvin pes PGRP-LA PGRP-LB PGRP-LC PGRP-LF PGRP-SD Pi3K59F pigs pirk
Prestin puc Rab6 Rac2 raw ref(2)P Rel RtGEF Sara scb shrb Socs36E Sox21a Sply Spn42Da SREBP Ssk stac Stam Stat92E stck Su(dx) subdued Swip-1 Syb
Tep4 Trpml upd3 Uvrag Vps2 wdp Xbp1 Xrp1
